Scotinomys xerampelinus: curated Gene Ontology annotations
Source: UniProt-GOA
Evidence codes: ISS sequence or structural similarity

mitochondrial inner membrane (cellular component, GO:0005743)
- MT-CYB (Cytochrome b): located in, ISS
